ERK1 and ERK2 cascade (GO:0070371)
Rattus norvegicus, miEAA, GO Annotations indirect mature

microRNAs (14):
- rno-let-7a-5p
- rno-miR-1-3p
- rno-miR-101a-3p
- rno-miR-144-3p
- rno-miR-146a-5p
- rno-miR-181c-5p
- rno-miR-18a-5p
- rno-miR-199a-5p
- rno-miR-206-3p
- rno-miR-27a-3p
- rno-miR-290
- rno-miR-29a-3p
- rno-miR-320-3p
- rno-miR-344b-1-3p
